# utilization of carbon source: decreased (pyruvate)

Organism: Saccharomyces cerevisiae S288C
Source: Saccharomyces Genome Database phenotype annotations

Genes whose perturbation gives this phenotype (2):
- LSC2 (succinate--CoA ligase (GDP-forming) subunit beta): null, classical genetics PMID:9874242
- LSC1 (succinate--CoA ligase (GDP-forming) subunit alpha): null, classical genetics PMID:9874242

Parent terms: is a utilization of carbon source: decreased
